Set: Hereditary coproporphyria
Species: Homo sapiens
Database: Enrichr library Rare Diseases AutoRIF ARCHS4 Predictions
Set type: genes associated with a disease
Resource: https://amp.pharm.mssm.edu/geneshot/

Genes (200):
ABCB10, ABCD1, ABHD14B, ADAM15, AHSP, AK2, AKT1S1, ALAD, ANK1, ANP32B, ANXA11, AP2M1, ARAF, ARL6IP4, ARPC1B, ARPC4, ARRDC1, AUP1, BCAP31, BCL2L1, BLVRB, BMP2K, BSG, BTK, C6orf89,
CA1, CAPN1, CAPNS1, CAT, CCND3, CERS2, CFL1, CIZ1, CLIC1, CNPPD1, COMT, CORO1B, CPT1A, CREG1, CTDSP1, CTSA, CYC1, DAP, DEFA4, DNM2, DPP7, E2F4, ECH1, EHBP1L1, EIF2AK1,
EIF3G, ELF4, EMP3, EPB42, EPOR, ERFE, ERMAP, FAH, FAM117A, FAM174C, FAM178B, FBXO7, FECH, FERMT3, FURIN, GFI1B, GFUS, GMPR, GNA15, GNB2, GPAA1, GPX1, GRN, GSTK1, GSTO1,
GUCD1, GUSB, GYPA, GYPC, HBB, HBBP1, HBD, HBG1, HBG2, HBM, HBQ1, HEMGN, HK1, HMBS, HPS1, IFIT1B, IRAK1, ISOC2, KCNH2, KEL, KLF1, KLF16, LAMTOR1, LMAN2, LMNA,
LYL1, MAF1, MAFG, MAN2B1, MAP2K3, MGAT1, MIMS2, MPP1, NANS, NAPRT, NATD1, NCOA4, NFE2, NR1H2, NUCB1, OAZ1, OSBP2, P4HB, PCTP, PFN1, PHF19, PIEZO1, PIGQ, PIM1, PKLR,
PLIN3, PLP2, PNPLA6, PPP1CA, PPP4C, PPP6R1, PSME1, PSMF1, PYCR2, RAB1B, RAB3IL1, RAB5C, RAD23A, RBM38, REEP4, RER1, RHAG, RHCE, RHOG, RILP, RIPOR3, RNF123, RNH1, RUSF1, SCAMP2,
SDF4, SHARPIN, SLC10A3, SLC1A5, SLC25A37, SLC38A5, SLC43A3, SMARCD2, SMIM1, SPN, SPR, SPTA1, SPTB, SRPRA, STAT5A, STK11, STOM, STXBP2, SUMF2, SYNGR2, TAGLN2, TAL1, TALDO1, TANGO2, TESC,
TFDP1, TFR2, TFRC, TICAM1, TLCD4, TLN1, TMBIM1, TMED9, TMEM109, TPD52L2, TPP1, TRIM10, TSPAN17, TSPO, TSPO2, UBAC1, UBL4A, UCP2, UNC13D, UROD, VAMP8, WDR81, XK, XPO7, YIF1B
